Organism: Macaca mulatta
Source: Gene Ontology annotations
Aspect: molecular function
Evidence codes: IBA biological aspect of ancestor; IEA electronic annotation

Genes annotated directly (2):
- ASPG: enables, IEA; IBA
- ASRGL1: enables, IBA; IEA

GO term: asparaginase activity
Catalysis of the reaction: L-asparagine + H2O = L-aspartate + NH4+.
Identifier: GO:0004067
Parent terms: is a amidase activity
